negative regulation of mitotic nuclear division
Arabidopsis thaliana, Gene Ontology annotations

Any process that stops, prevents or reduces the rate or extent of mitosis. Mitosis is the division of the eukaryotic cell nucleus to produce two daughter nuclei that, usually, contain the identical chromosome complement to their mother.

Identifier: GO:0045839
Synonyms: down regulation of mitosis; down-regulation of mitosis; downregulation of mitosis; negative regulation of mitosis
Parent terms: is a regulation of mitotic nuclear division; is a negative regulation of cell cycle process; is a negative regulation of mitotic cell cycle; is a negative regulation of nuclear division
Regulates: negatively regulates mitotic nuclear division
Child terms with annotated genes: negative regulation of mitotic metaphase/anaphase transition (10)
Aspect: biological process
Evidence codes: IMP mutant phenotype

Genes annotated directly (1):
- SIM (cyclin-dependent protein kinase inhibitor): acts upstream of or within, IMP PMID:17098811

Further genes annotated to more specific terms (10):
- MAD1 (mitotic checkpoint family protein)
- ATZW10 (centromere/kinetochore protein, putative (ZW10))
- BUB3.1 (Transducin/WD40 repeat-like superfamily protein)
- AT5G05510 (Mad3/BUB1 homology region 1)
- PPK1 (putative protein kinase 1)
- MAD2 (DNA-binding HORMA family protein)
- AT2G20635 (protein kinase and Mad3-BUB1-I domain-containing protein)
- AT1G69400 (Transducin/WD40 repeat-like superfamily protein)
- BUBR1 (BUB1-related (BUB1: budding uninhibited by benzymidazol 1))
- BUB3.2 (Transducin/WD40 repeat-like superfamily protein)
